Organism: Drosophila melanogaster
Source: Alliance of Genome Resources curated wild-type expression

Genes expressed here (162):
- 14-3-3zeta: (wandering third instar larval stage, in situ reporter)
- Akh: (third instar larval stage, in situ reporter) PMID:15372035; (larval stage, immunohistochemistry) PMID:22798489; 2 more
- Alas: (third instar larval stage, RNA in situ) PMID:28257485; (third instar larval stage, RT-PCR) PMID:28257485
- Alh: (third instar larval stage, immunohistochemistry) PMID:11165485
- amd: (larval stage, RNA in situ) PMID:7729591
- amn: (second instar larval stage, in situ reporter) PMID:16182526; (third instar larval stage, in situ reporter); 2 more
- amon: (embryonic stage 17, northern) PMID:10436051
- Apoltp: (wandering third instar larval stage, immunohistochemistry) PMID:26121667
- apt: (wandering third instar larval stage, in situ reporter)
- Arc1: (third instar larval stage, immunohistochemistry) PMID:17707655
- Atf3: (wandering third instar larval stage, in situ reporter) PMID:22851689
- Bacc: (wandering third instar larval stage, in situ reporter)
- BHD: (larval stage, in situ reporter) PMID:23799055
- blot: (third instar larval stage, in situ reporter) PMID:10433833
- Brms1: (third instar larval stage, in situ reporter) PMID:23707898
- CadN: (wandering third instar larval stage, in situ reporter)
- Calr: (wandering third instar larval stage, in situ reporter)
- CG10286: (wandering third instar larval stage, in situ reporter)
- CG10479: (wandering third instar larval stage, in situ reporter)
- CG10527: (larval stage, immunohistochemistry) PMID:20833126
- CG11291: (third instar larval stage, RT-PCR) PMID:19168029
- CG12814: (wandering third instar larval stage, in situ reporter)
- CG14253: (wandering third instar larval stage, in situ reporter)
- CG15739: (third instar larval stage, RT-PCR) PMID:19168029
- CG2680: (third instar larval stage, RT-PCR) PMID:19168029
- CG30015: (wandering third instar larval stage, in situ reporter)
- CG31145: (wandering third instar larval stage, in situ reporter)
- CG33298: (wandering third instar larval stage, in situ reporter)
- CG42327: (wandering third instar larval stage, in situ reporter)
- CG42404: (wandering third instar larval stage, in situ reporter)
- CG4968: (wandering third instar larval stage, in situ reporter)
- CG7900: (wandering third instar larval stage, in situ reporter)
- Chc: (third instar larval stage, immunohistochemistry) PMID:19577664; (third instar larval stage, RNA in situ) PMID:19577664
- corto: (wandering third instar larval stage, in situ reporter) PMID:9584098
- cpo: (wandering third instar larval stage, in situ reporter) PMID:9584098
- CR43276 (pseudo): (wandering third instar larval stage, in situ reporter)
- crc: (wandering third instar larval stage, RNA in situ) PMID:10924469
- crq: (third instar - uncleared gut stage, RNA in situ) PMID:21948708; (third instar - cleared gut stage, RNA in situ) PMID:21948708; 1 more
- cu: (third instar larval stage, RNA in situ) PMID:19581445; (embryonic stage, RNA in situ) PMID:19581445
- cuc: (wandering third instar larval stage, in situ reporter)
- Cyp18a1: (early third instar larval stage, RNA in situ) PMID:20932968; (early third instar larval stage, RNA in situ) PMID:27320926
- Cyp28c1: (early third instar larval stage, RNA in situ) PMID:27320926
- Cyp303a1 (Cytochrome P450 303a1): (early third instar larval stage, RNA in situ) PMID:27320926
- Cyp317a1 (Cytochrome P450 317a1): (early third instar larval stage, RNA in situ) PMID:27320926
- Cyp4g1: (embryonic stage 16, RNA in situ)
- Cyp6v1: (early third instar larval stage, RNA in situ) PMID:27320926
- Cyt-b5: (embryonic stage, in situ reporter) PMID:8725239; (larval stage, in situ reporter) PMID:8725239
- dare: (third instar larval stage, RNA in situ) PMID:10498693
- daw: (wandering third instar larval stage, RNA in situ) PMID:18820452
- Ddc: (second instar larval stage, in situ reporter) PMID:15020420; (third instar larval stage, in situ reporter) PMID:15020420; 1 more
- Diap1: (wandering third instar larval stage, in situ reporter)
- dib: (embryonic stage 14, RNA in situ) PMID:10976044; (early third instar larval stage, RNA in situ) PMID:27320926; 4 more
- dimm: (third instar larval stage, in situ reporter) PMID:12642483; (larval stage, in situ reporter) PMID:10924469
- drd: (third instar larval stage, RNA in situ) PMID:12914675
- Eb1: (larval stage, in situ reporter) PMID:9584098
- ecd: (third instar larval stage, immunohistochemistry) PMID:15128659; (second instar larval stage, immunohistochemistry) PMID:15128659
- Edem1: (third instar larval stage, RNA in situ) PMID:20652954
- Eip75B: (third instar - cleared gut stage, immunohistochemistry) PMID:21715559; (wandering third instar larval stage, in situ reporter)
- esg: (wandering third instar larval stage, in situ reporter)
- Fas2 (Fasciclin 2): (late embryonic stage, immunohistochemistry) PMID:15385159
- ftz-f1: (third instar - cleared gut stage, RNA in situ) PMID:21715559; (third instar - uncleared gut stage, RNA in situ) PMID:21715559; 1 more
- Galphai: (embryonic stage 16, immunohistochemistry) PMID:1782864; (embryonic stage 17, immunohistochemistry) PMID:1782864
- GILT1: (wandering third instar larval stage, in situ reporter)
- Gsc: (embryonic stage 16, RNA in situ) PMID:8670808; (embryonic stage 16, in situ reporter) PMID:8670808
- GstE14: (wandering third instar larval stage, RT-PCR) PMID:25300303
- gt: (embryonic stage, immunohistochemistry) PMID:1716553
- heca (headcase): (third instar larval stage, in situ reporter) PMID:8575315
- Herp: (wandering third instar larval stage, in situ reporter)
- Hexim: (third instar larval stage, immunohistochemistry) PMID:22379134
- HLH54F: (embryonic stage 16, RNA in situ) PMID:19270399; (embryonic stage 15, RNA in situ) PMID:19270399
- Hmbs: (wandering third instar larval stage, in situ reporter)
- hng3: (wandering third instar larval stage, in situ reporter)
- Hr3: (third instar - uncleared gut stage, immunohistochemistry) PMID:21715559; (third instar - cleared gut stage, immunohistochemistry) PMID:21715559; 2 more
- Hr39: (larval stage, RNA in situ) PMID:18077584; (larval stage, in situ reporter) PMID:18077584
- Hr4: (third instar larval stage, immunohistochemistry) PMID:21980261
- Hr51: (wandering third instar larval stage, in situ reporter)
- Idgf1: (third instar larval stage, transcript expression) PMID:9847235
- Idgf2: (third instar larval stage, transcript expression) PMID:9847235
- Idgf3: (third instar larval stage, transcript expression) PMID:9847235
- Idgf4: (third instar larval stage, transcript expression) PMID:9847235
- INPP5E: (wandering third instar larval stage, in situ reporter)
- Itpr: (third instar larval stage, in situ reporter) PMID:9273145; (third instar larval stage, immunohistochemistry) PMID:9273145
- jhamt: (wandering third instar larval stage, RT-PCR) PMID:21558376; (third instar larval stage, RT-PCR) PMID:18549957
- jumu: (larval stage, immunohistochemistry) PMID:19301136
- ken: (wandering third instar larval stage, in situ reporter)
- l(2)gl: (embryonic stage, protein expression) PMID:12222562
- l(3)02104 (lethal (3) 02104): (wandering third instar larval stage, in situ reporter)
- l(3)mbt: (third instar larval stage, RNA in situ) PMID:8555106
- Lk6: (wandering third instar larval stage, in situ reporter)
- lncRNA:CR43857: (wandering third instar larval stage, in situ reporter)
- lncRNA:roX1: (third instar larval stage, RNA in situ) PMID:9038336
- lola: (wandering third instar larval stage, in situ reporter)
- Lpin: (adult stage, immunohistochemistry) PMID:21300783; (third instar larval stage, immunohistochemistry) PMID:21300783
- Lsd-1: (embryonic stage 15, transcript expression) PMID:21035762; (embryonic stage 16, transcript expression) PMID:21035762; 1 more
- mam: (wandering third instar larval stage, in situ reporter)
- Map60: (wandering third instar larval stage, in situ reporter)
- Meltrin: (wandering third instar larval stage, in situ reporter)
- Mob2: (wandering third instar larval stage, in situ reporter)
- mrt: (wandering third instar larval stage, in situ reporter)
- Nadk1b: (third instar larval stage, RNA in situ) PMID:28257485; (third instar larval stage, RT-PCR) PMID:28257485
- Nak: (wandering third instar larval stage, in situ reporter)
- Nap1: (wandering third instar larval stage, in situ reporter)
- NK7.1: (wandering third instar larval stage, in situ reporter)
- Nlg1: (embryonic stage, RNA in situ) PMID:20547130
- Nos (Nitric oxide synthase): (third instar - cleared gut stage, immunohistochemistry) PMID:21715559; (wandering third instar larval stage, western) PMID:21715559
- Npc1a: (third instar larval stage, in situ reporter) PMID:20621708; (embryonic stage 13, RNA in situ) PMID:20621708
- Npc2b: (third instar larval stage, RNA in situ) PMID:17804599
- Nsf2: (larval stage, RNA in situ) PMID:7624376
- nvd: (embryonic stage 17, RNA in situ) PMID:16763204; (wandering third instar larval stage, RT-PCR) PMID:16763204
- ouib: (third instar larval stage, RNA in situ) PMID:26658797
- Pen (Pendulin): (third instar larval stage, northern) PMID:7790349
- per: (larval stage, in situ reporter) PMID:9254686
- pes: (wandering third instar larval stage, RNA in situ) PMID:21948708; (third instar - cleared gut stage, RNA in situ) PMID:21948708
- phtm: (wandering third instar larval stage, in situ reporter) PMID:18820452; (third instar larval stage, in situ reporter) PMID:17114577
- Plc21C: (wandering third instar larval stage, in situ reporter)
- pnt: (wandering third instar larval stage, in situ reporter)
- prc: (embryonic stage 14, RNA in situ) PMID:23874219; (embryonic stage 13, RNA in situ) PMID:23874219; 5 more
- pros: (larval stage, in situ reporter)
- Prosalpha4: (third instar larval stage, RNA in situ) PMID:16410550
- Ptip: (wandering third instar larval stage, in situ reporter)
- Pxn (Peroxidasin): (embryonic stage 16, immunohistochemistry) PMID:9362473
- Rab11: (third instar larval stage, immunohistochemistry) PMID:19039786
- RanBPM: (third instar larval stage, immunohistochemistry) PMID:20498842
- Rbp6: (third instar larval stage, immunohistochemistry) PMID:23209605
- rdog: (wandering third instar larval stage, in situ reporter)
- repo: (wandering third instar larval stage, in situ reporter) PMID:9584098
- retn: (embryonic stage 16, immunohistochemistry) PMID:8622680; (embryonic stage 15, immunohistochemistry) PMID:8622680
- RFeSP: (third instar larval stage, RNA in situ) PMID:20652954
- Rho1: (wandering third instar larval stage, in situ reporter)
- RNaseZ: (embryonic stage 17, in situ reporter) PMID:23867108
- Rpt2: (third instar larval stage, RNA in situ) PMID:16410550
- Sap130: (wandering third instar larval stage, in situ reporter)
- sbb: (larval stage, RNA in situ) PMID:10880478
- SF2: (wandering third instar larval stage, in situ reporter)
- shg (shotgun): (embryonic stage 14, immunohistochemistry) PMID:18250318
- sinu: (wandering third instar larval stage, in situ reporter) PMID:9584098
- Snmp1: (third instar - cleared gut stage, RNA in situ) PMID:21948708; (third instar - partially cleared gut stage, RNA in situ) PMID:21948708; 1 more
- sNPF: (third instar larval stage, immunohistochemistry) PMID:23760890; (third instar larval stage, immunohistochemistry) PMID:19619547
- sNPF-R: (third instar larval stage, in situ reporter) PMID:23760890
- Sod1: (larval stage, immunohistochemistry) PMID:15019982; (P-stage, immunohistochemistry) PMID:15019982; 1 more
- spen: (wandering third instar larval stage, in situ reporter)
- spir: (wandering third instar larval stage, in situ reporter)
- spri: (wandering third instar larval stage, in situ reporter)
- sprt: (wandering third instar larval stage, in situ reporter)
- Start1: (adult stage, RNA in situ) PMID:14745013; (third instar larval stage, RT-PCR) PMID:14745013; 1 more
- svr: (larval stage, in situ reporter) PMID:31309630
- Tab2: (larval stage, in situ reporter) PMID:20702697
- Taldo: (third instar larval stage, immunohistochemistry) PMID:12459274
- Thor: (larval stage, in situ reporter) PMID:8725239
- tim: (larval stage, in situ reporter) PMID:10842219
- tna: (third instar larval stage, immunohistochemistry) PMID:23620817
- Torsin (torsin): (third instar larval stage, immunohistochemistry) PMID:16967506; (embryonic stage 16, immunohistochemistry) PMID:16967506
- Ubc6: (wandering third instar larval stage, in situ reporter)
- usp: (wandering third instar larval stage, western) PMID:8088449
- vig (vasa intronic gene): (wandering third instar larval stage, in situ reporter)
- vkg (viking): (wandering third instar larval stage, in situ reporter) PMID:9584098
- vvl (ventral veins lacking): (larval stage, immunohistochemistry) PMID:20457811; (third instar larval stage, RNA in situ) PMID:24945799
- wdb: (wandering third instar larval stage, in situ reporter)
- wde: (wandering third instar larval stage, in situ reporter)
- woc: (third instar larval stage, RNA in situ) PMID:10993670
- wun: (wandering third instar larval stage, in situ reporter)
- z: (third instar larval stage L2, northern) PMID:2853686; (third instar larval stage L1, northern) PMID:2853686; 2 more

Further genes annotated to more specific terms (98):
Reg-5, Dop1R1, Ilp5, sro, mld, Lk, Treh, ex, eIF4EHP, MSBP, Kr-h1, Dref, Irk1, trp, Vha100-4, Tep2, Ipp, Fmo-2, spok, CG9184, ITP, Ldsdh1, sc, CG31676, Sur,
svp, Proc, tor, AstA-R2, lncRNA:Hsromega, foxo, Pka-C1, EcR, Gagr, Dop2R, br, Msr-110, sad, Cyp6t3, Hsp60C, CG18473, CG11437, Pbgs, PICK1, SREBP, Hmgcr, Pkg21D, Myc, Gprk2, Sdc,
milt, jdp, Phm, ImpE2, Burs, Dyrk2, eEF1alpha1, Prx2, CG8888, fus, Cpr11A, cer, CG5532, Atet, SCaMC, kn, CG13186, Ldh, Ance, Sumo, CG6118, Agpat3, Delta, Drat, InR,
Hs6st, gl, CG9876, Cam, tsl, CG11723, GrlHz, Lst, Sirup, Zip89B, kni, Cyp6g2, ttk, Crz, Ac76E, salm, ATP7, bond, Met, tok, ChAT, gce, AdoR

Structure: ring gland
A cluster that surrounds the aorta, dorsal to the esophagus. It is composed of the corpus allatum (CA), corpus cardiacum (CC) and the prothoracic gland in the larva and the CA, CC and hypocerebral ganglion in the adult (Hartenstein, 1993). In the larva it is found anterior to the brain (Dai and Gilbert, 1991). The gland migrates posteriorly during pupal stages and the larval prothoracic gland degenerates (Dai and Gilbert, 1991). In the adult it is found posterior to the brain, just anterior to the proventriculus (Nassel and Zandawala, 2020).
Identifier: FBbt:00001722
Parent terms: is a anatomical cluster; is a endocrine system component
Child terms with annotated genes: retrocerebral complex (119); larval ring gland (137); adult ring gland (12)
